# ZNF776 (zinc finger protein 776)

Organism: Homo sapiens
Source: ChEA3 tissue library, brain
Content: genes co-expressed with the factor in samples of this tissue

Co-expressed genes (300):
RP11-497J7.1 RP11-119D9.4 SUOX ZC2HC1B TMEM252 RP1-172B20.6 ABC9-43961700F1.1 CTD-2583A14.1 OSTN RP11-175B9.2 RP11-323A7.1 RP11-526A4.1 TTC3 SF3B1 SLC25A31 COX6CP7 TAOK1 CEP170 CAPS2 AC015922.7 RP11-798K23.5 RP11-577N1.2 RUFY3 ARHGAP15 GPR139
RP1-253B10.2 ZSCAN30 PPIP5K2 SNX13 DMXL2 BNIP3P35 SBF2 TIGD1 PCDHA4 MATR3 DDX6 PRPF3 GADL1 APOL4 WDFY3 SNRPFP2 ALS2 CYP2A6 FAM13A OGA PGAP1 ERVW-1 KDM5B AC087650.1 RP11-749H20.3
MED13 BNIP3L ZNF638 GPATCH2L PTPN4 PDCD6IPP2 BRAF HAPSTR1 B4GALNT2 ASB3 WSB1 AC011998.4 CLK1 DENND5B KIDINS220 EIF4G2 GPR85 STAG3L3 CCDC125 HTN1 MTND2P38 KCNE4 CTD-2554C21.2 SNRPGP4 CHD9
FEM1B PPP1R21 DDX5 CAND1 WDPCP BIRC6 EFCAB6 ZNF736 CSPG4P12 FRYL INTU DEFB129 AL023806.1 ATM ZC3H12C RGPD5 SACS MIB1 DNAJC10 HTN3 RLIM EIF4B CLASP1 RPAP2 UBR5
UBR2 ZMYM2 SRD5A1 SCN3A ABO AC008072.1 BMPR2 PIKFYVE ASTN2 NBEA RP11-569G9.7 CLASP2 CLN5 DDX3X ANKRD20A19P PLCG2 ZNF154 TMEM212 TNKS2 TEX35 DNM1P51 PARP15 TMEM182 TUBE1 NR2C2
ZC3H11D MACF1 FAM241A RP11-484L7.2 AL662852.1 AL929561.1 BX248413.1 CR388407.1 CR547123.1 CR933783.1 ALG10B ACSM2A XAF1 P2RY14 STAG3L2 DNAJC13 KPNA5 PRKCI MORC4 C4BPB ANKRD36BP2 UBA6 FSIP2 FOCAD CTNNB1
ZNF532 KLRD1 ROBO2 KYNU MAGI1 PTAR1 FRK KLHL24 PIK3C3 PUS7L ABCC9 SLC35F5 REV3L ARMC8P1 FUT8 ZDBF2 ODF2L ZFYVE26 PPP1R8P1 FAT3 ZBTB10 PCNX1 AC003006.7 JMJD1C RP11-576C12.1
SLC25A36 ANKRD17 AKR1B15 VPS13C DAAM1 HACE1 DDX43 CFAP69 FGD4 RGPD6 ROBO1 CFLAR SFT2D2 POLR2B DDX17 SESN3 CPLANE1 TPH2 VDAC2P2 AFF4 TP53BP1 SERPINA11 ZC3H11A APPL2 BLOC1S6
OR2L8 DZIP3 MAPK8 SUB1 TRAPPC3L OGT JAKMIP2 MIPOL1 TANC2 CYSLTR1 SHC4 SZT2 ZNF445 CTNND1 SMG1 HERC1 MCTP2 SPATA6L SLC30A2 BRD10 PCMTD1 FGD6 TTN FAM169A ZYG11B
WDR19 CCDC162P LRRC7 SPAG9 ABCA6 PPP1R12A NXNL2 SCART1 AKT3 ADGRD1 HDAC9 VPS13B SKIC3 TCAF2 GRM7 NSD3 PJA2 RANBP2 EPPIN TNIK CREBRF ARID4A RFX3 RIMKLB SHPRH
RP11-153M7.3 ACOT11 TMEM45A PANK3 RASEF AHCTF1 PEX1 RAB3B RP1 PDE4D CHD6 CPEB4 EIF4A2 TRAPPC11 PCDHA2 ZNF510 PATE4 HMGCS1 UBE3A ZNF518A COPB1 MFN1 ANKRD36C HEATR5A SEMA6A
GALR1 ZNF37A IL1RAPL1 GDPD1 RSPRY1 TET2 MAP2 LIFR RASA1 MAP3K2 FNTA SMG1P3 ANKRD50 AP5M1 RAPGEF2 C9orf72 TBCK RP11-169L17.3 NUDT3 USP9X CAMSAP2 RC3H1 YWHAZ CICP5 ORC4
